Organism: Xenopus tropicalis
Source: Alliance of Genome Resources disease annotations
Evidence codes: IEA electronic annotation

Associated genes (1):
- slc39a14 (solute carrier family 39 (zinc transporter), member 14): implicated via orthology, IEA based on SLC39A14 (Hsa)

Disease: hypermanganesemia with dystonia 2
A hypermanganesemia with dystonia that is characterized predominantly by loss of motor milestones in the first years of life and has material basis in homozygous mutation in the SLC39A14 gene on chromosome 8p21.
Identifier: DOID:0080537
Synonyms: HMNDYT2
Parent terms: is a hypermanganesemia with dystonia
